Phenotype: Absent tonsils
Species: Homo sapiens
Database: Human Phenotype Ontology gene annotations
Description: Lack of observable tonsillar tissue.
Identifier: HP:0030813
Synonyms: Hypoplastic tonsils; Tonsillar hypoplasia
Parent terms: is a Abnormality of the tonsils

Genes with this phenotype in their diseases (3):
- IL2RG (interleukin 2 receptor subunit gamma): T-B+NK- severe combined immunodeficiency due to gamma chain deficiency (ORPHA:276, occasional)
- ADA (adenosine deaminase): T-B-NK- severe combined immunodeficiency due to adenosine deaminase deficiency (ORPHA:277, frequent)
- DCLRE1C (DNA cross-link repair 1C): severe combined immunodeficiency due to DCLRE1C deficiency (OMIM:602450)
